# asymmetric cell division

Organism: Canis lupus familiaris
Source: Gene Ontology annotations
Aspect: biological process
Evidence codes: IEA electronic annotation

The asymmetric division of cells to produce two daughter cells with different developmental potentials. It is of fundamental significance for the generation of cell diversity.

Genes annotated directly (1):
- INSC (INSC spindle orientation adaptor protein): involved in, IEA

Further genes annotated to more specific terms (5):
ARHGEF2 DOCK7 ING2 RAB10 STRA8

Identifier: GO:0008356
Synonyms: asymmetrical cell division
Parent terms: is a cell division
Child terms with annotated genes: asymmetric neuroblast division (3); asymmetric stem cell division (2)
